Organism: Mus musculus
Source: miEAA, GO Annotations indirect mature

microRNAs (43):
mmu-miR-24-3p, mmu-miR-709, mmu-miR-17-5p, mmu-miR-532-5p, mmu-miR-467f, mmu-miR-10a-5p, mmu-miR-466n-5p, mmu-miR-23a-3p, mmu-miR-10b-5p, mmu-miR-466h-5p, mmu-miR-338-3p, mmu-miR-466p-5p, mmu-miR-706, mmu-miR-185-5p, mmu-miR-292a-5p, mmu-miR-3079-5p, mmu-miR-669f-3p, mmu-miR-3059-5p, mmu-miR-23b-3p, mmu-miR-511-5p, mmu-miR-882, mmu-miR-466m-5p, mmu-miR-339-5p, mmu-miR-494-3p, mmu-miR-466j,
mmu-miR-466a-5p, mmu-miR-290a-5p, mmu-miR-1195, mmu-miR-466e-5p, mmu-miR-298-5p, mmu-miR-466f-3p, mmu-miR-301b-3p, mmu-miR-324-3p, mmu-miR-3089-5p, mmu-miR-3473a, mmu-miR-669j, mmu-miR-483-5p, mmu-miR-448-3p, mmu-miR-546, mmu-miR-669i, mmu-miR-1187, mmu-miR-3968, mmu-miR-669m-5p

microRNA set: negative regulation of T cell migration (GO:2000405)
